Organism: Homo sapiens
Source: ChEA3 tissue library, osteoblast
Content: genes co-expressed with the factor in samples of this tissue

Co-expressed genes (300):
GDPGP1, ITGAX, ANKS4B, ZNF506, ABHD1, DLEU1, SLC3A1, CYB5R4, EPPIN, ALG14, NOVA2, ZNF850, IBA57, ABHD12B, SLC16A10, TTYH1, CNDP1, MAP3K13, TPH2, KLRD1, PPP5D1P, FUT2, MTO1, TCEANC, RP11-358L22.2,
MTRFR, SLC28A2, SACK1A, NCMAP, SLC11A1, POC1B, TMEM213, SCG3, ZNF519, MTPAP, GSTO2, KCNG4, TMPRSS11B, PCDHB1, ZNF383, HNRNPA1P54, CHRNA7, GRAMD4P3, APOL4, FAM204A, RBM47, SCLT1, SIGLEC8, CCNB3P1, CCDC122,
MYLK3, ZNF766, SLFN12L, NOPCHAP1, CFAP221, SUGT1, IGSF6, OLA1P3, IKZF3, PGBD4, NIBAN3, ADGRF1, PEAK3, CCDC30, HLA-DQA1, MCF2L2, MARVELD3, KB-1980E6.2, RP11-169L17.3, PAX5, PTPN7, SLC14A2, AC083899.1, TVP23A, PPIAL4G,
RNF125, TCF23, MGAT4C, IYD, CCDC90B, ZNF483, ANKLE1, C12orf60, HCAR1, CSF2RA, ASB3, HYKK, TNFRSF9, ZNF283, YBX1P7, ACAP1, NWD1, MYO3B, CD3G, DCDC1, FAM228B, NUGGC, ZNF429, HTN3, AP002962.1,
SLC6A20, UGT1A1, CCDC198, TOGARAM2, ACSM2B, SLC35E3, SYAP1, DSG3, AMN1, ZNF19, RDH16, SLC34A2, LILRA5, KCNV1, PDE6A, DNAJC19P6, ADGRG2, ZNF430, MYO1F, STK31, TCEANC2, OPHN1, MKRN9P, MYO15A, VWA5B1,
LRMDA, MEIOC, SCIMP, CTSLP2, RPAP2, SIGLEC10, HYAL4, DPY19L2P2, AKR1B15, GCNT3, NCKAP1L, WDR43, REDIC1, CYP4F11, CYP4F8, RP11-849H4.2, PRXL2C, CTC-543D15.1, ATP9B, METTL8, SSTR2, ZNF675, SLC5A5, RPSAP36, ZNF101,
RPS2P45, WDPCP, SLC4A1, FRK, TTC7B, ZBTB8B, RIPPLY3, DNAH12, SMAD2, GADL1, ZNF26, GPR82, CFAP107, AL023806.1, CASP16P, ZNF835, CTC-281F24.3, BNIP3P37, CTCFL, ZNF829, PCDHA4, C2orf15, CFAP251, MAS1, ZNF891,
RP11-1023L17.2, CNR2, KIR3DX1, CDC20B, AC073657.1, FGF13, NRSN1, GLRX5, TVP23C, ZC3H11D, REL, CABP4, MOGAT3, SYK, HELB, ZNF670-ZNF695, RP11-124L9.2, ZKSCAN3, RP11-452D2.2, IGHVII-20-3, NUBPL, PARD6B, SLC25A16, ALOX12P2, UNC80,
CCR4, GUSBP2, RP11-153M7.3, GABRG3, ATP10B, PCBD2, H2AC11, KIN, RP11-346C16.6, MIR9-1HG, SUZ12P1, KCNJ6, LRG1, RIC3, EFCAB11, USHBP1, RP11-10O17.1, EYS, XKR4, PACRGL, RP11-617J18.1, METTL2B, COX18, ANXA13, INSL6,
NDUFV3, RNASEH2B, RP3-492P14.2, LSM3P2, RPS6KA5, IGFL4, AP4S1, CYP1A2, RP11-473P24.2, ORC4, IGKV1-33, RP11-116O11.2, CSMD3, RP11-719K4.7, H2AC8, NPFFR1, IHO1, MACC1, C4BPB, SLC27A5, FUT1, RP1-76C18.1, ZNF774, PARP11, ZNF788P,
ZC3H8, C16orf54, NSG1, FBXO15, CFAP92, AC110926.4, STK33, ABCB5, SPATA21, RPP14, LDHAL6CP, TEX9, RP11-362F19.2, SAG, AC007040.11, RP11-38O23.4, TAC4, AC008072.1, GALR1, SLC6A2, GRHL2, RNFT2, NDUFB9P1, RP5-1000K24.2, HMGB1P39,
YWHAQP5, ALDH8A1, ITK, GRIN2B, ACSM2A, SPINK9, KIAA2012, FAM135B, RP11-823P9.3, KLB, ABCC13, CACNA1E, TMEM116, SEC14L6, RP11-382A20.3, ARL17B, PGPEP1, TMEM78, ODF2L, EFCAB3, PSMG4, MIPOL1, RP11-381O7.3, P2RX5-TAX1BP3, CD6

Transcription factor: HNF4A (hepatocyte nuclear factor 4 alpha)
